Organism: Mus musculus
Source: Gene Ontology annotations
Aspect: molecular function
Evidence codes: IEA electronic annotation; ISO sequence orthology; ISS sequence or structural similarity

Genes annotated directly (1):
- Hao1: enables, IEA; ISS; ISO

GO term: glyoxylate oxidase activity
Catalysis of the reaction: glyoxylate + H2O + O2 = H2O2 + H+ + oxalate.
Identifier: GO:0047969
Parent terms: is a oxidoreductase activity, acting on the aldehyde or oxo group of donors, oxygen as acceptor
